Factor: BRD2 (bromodomain containing 2) (part 2 of 9)
Species: Homo sapiens
Database: GTRD 20.06
Method: at least one ChIP-seq meta-cluster of the factor in the promoter, -1000 to +100 bp from the transcription start site

Bound genes, continued:
PLEKHA5, ACTG1P25, ZDHHC7, LYRM4, ZNRD2, ELOC, STAC, CNOT2, CTBP1-DT, RN7SL484P, ENSG00000269693, USF2, AC009478.1, ARHGAP4, GREB1, PNPLA5, HECA, ING5, AL358473.1, RNVU1-15, ENSG00000274173, EPHB6, ENSG00000197943, SLC43A1, ZNF735,
SH3BP2, WDR81, RBP7, TNFSF10, MTHFD1, FLOT1, UVRAG, ALDH1L2, SCAF11, MAML3, DDX41, RNVU1-23, INTS14, AC233728.1, ENSG00000226803, LBX2, PPA2, PTOV1-AS1, ESRRG, ZNF512, TMEM121, CCDC169, ZBTB24, ENSG00000181222, STON2,
NOL8, SIRPB2, AC018814.1, GPR39, RPL34-DT, GPS2, ZNF585B, AC109347.2, AL355803.1, GPR27, AC007349.1, ZNF892, PDHX, COG1, LOC105375614, LRWD1, ENSG00000235021, BSDC1, BIRC2, PIK3CG, TTC36-AS1, RPS3A, PARP11, MIR7-2, SYT15B,
MIR2113HG, ZNF738, MIR550B2, ENSG00000279446, SLC8A1, GTF2IRD1P1, CCNP, GPN1, MAPK10, AL034548.1, SLC6A10P, CDC20, LEF1-AS1, AL121583.1, SELENOT, ENSG00000279306, SLC60A2, PUM3, OR5T1, CATSPERT, GPALPP1, BMP3, SSH2, AC245519.1, MIR3613,
PALM, SMC1B, RNU6-1300P, RELT, RNU6-1309P, ENSG00000268153, GASK1B-AS1, SEC13, MAB21L3, EPM2A, SYNE3-AS1, NAV2-AS5, KRT7, TP63, FAAP20, BTG3-AS1, NYNRIN, SCN4B, KCNK9, TNFRSF18, NIBAN3, ZNF225, CHD4, AP001007.3, TUBA8,
ZNF136, DNAJC30, AC104794.2, BCO1, SF3B6, AL033504.1, RNVU1-2, ZNF713, RNA5SP156, ENSG00000277142, ENSG00000217783, AC005304.1, LOC124904332, TAGLN, RNA5SP409, GSTCD, ENSG00000258384, RPS21, RNF34, PKD1P6, AHCTF1, LINC00561, HUS1, SCAMP2, ENSG00000063587,
RNU2-41P, AC005379.1, ENDOV, ENSG00000228044, ST8SIA1, MTCO2P27, FAM111A-DT, ENSG00000230299, C12orf43, TSPAN7, ENSG00000258679, MSLN, SLC23A2, LOC124900271, ENSG00000203441, DNPEP-AS1, MCUB, CIR1P1, ENSG00000234336, INTS15, ENSG00000250762, MTDHP5, AP005432.2, QTGAL, EPB41L3,
AL606970.2, RMND1, ANXA3, GTPBP1, ENSG00000256030, QTRT1, ENSG00000281741, AP1S3, RFX8, LOC105370185, CALB1, GLMN, NEDD8, AL354707.1, AL136181.1, ENSG00000279886, PAPSS1, PRKAR1B-AS2, MTM1, ACOT9, AC099524.1, ENSG00000283084, AC092675.1, ZNF433-AS1, UQCC2,
TMEM160, ENSG00000279957, NOD1, MLLT10P2, LMAN2L, ZUP1, TMEM158, LDB2, ATG4C, PABPC4L, LINC02615, ZNF761, SGPL1, ANKRD12, SNORA4, SBDS, BCL10, AC233266.2, RNU6-1031P, CSTB, SPATA2, ENSG00000214646, CCDC170, C8orf58, ECHS1,
RPL32P3, PCMTD2, IGLV1-44, TRPV6, GLB1L3, ST6GALNAC3, ACR, AC026495.1, PDE7B, AL359182.1, RNU6-1114P, KSR2, PBX1, LOC105379350, PRKAR1A, ALDH5A1, ENSG00000279135, CALHM2, MANSC4, RNU6-1243P, MBLAC2, AC003685.1, NUSAP1, ANO3, LINC01465,
KLK10, FGF7, DPP4, EXOC3L1, GPC5, MRPS11, DGAT1, NCAM2, CHD2, AF186192.1, LINC02981, SYNE1, RNU6-1116P, MARCHF6, FOXL2NB, GGTLC1, SLC66A2, PHLPP2, LINGO1-AS2, MAN2A1, EMC9, LINC02210, LINC02052, Z97353.2, ENSG00000235549,
RNU6-1172P, MTX1, RALGDS, CROCCP2, UNC93B8, AL355472.2, KCP, ZNF239, ENSG00000267166, HNRNPR, FBXL7, AC105935.1, ENSG00000228174, GLTP, SRP9, AK6, AC008687.3, DCP2, C21orf58, SUN3, SPTBN1, B3GNT9, NPTN, C10orf88, PRICKLE1,
CFAP53, ATP6V0D1-DT, CHST10, PEX39, ENSG00000260493, ENSG00000253840, SEPTIN3, EID1, TRUB2, GNAI3, ZNF627, ADRA2A, PTGER3, ANGPTL4, ENSG00000259010, MMUT, ENSG00000267321, NORAD, ENSG00000248740, CEP85L, H2AC9P, ENSG00000253395, TNFRSF14, PLCD4, STARD3,
PCBD1, TIPE2, GPR3, URI1, AC129492.2, ZFP30, BBS12, ENSG00000249012, U91328.3, TWIST1, NEUROG2-AS1, PUS1, IGF2BP1, ENSG00000253549, ZNF460-AS1, LOC105370455, HOXB13, NAP1L2, SPAG17, PALS1, RNF31, VPS11, ENSG00000251609, SLC12A8, PACSIN3,
SYS1, EMC10, LINC01134, PRR14, GSDMA, AC091820.2, ARHGDIB, PYROXD2, AC027031.2, CAMK1D, VWA1, MAK, NDFIP1, PCDH8, UBXN10, NAA20, PPM1L, SLC12A5-AS1, LCLAT1, LINC01864, ENSG00000227509, SLC9A5, MMS22L, ZNF790, OXSR1,
INKA1, TIMELESS, ENSG00000240960, ENSG00000270347, GMFB, LINC00857, PPP2R1B, ANTXR2, MSH6, ENSG00000227492, AL353803.4, ENSG00000261804, CIMAP1B, TMEM53, ENSG00000238082, DIAPH2, FAM187B, CAV1, EMD, KLC4, GFRA1, AL122125.1, AP001363.2, ERVE-5, ENSG00000202415,
RPL22L1, BRK1, TMEM117, HID1, ENSG00000142539, RUSC1-AS1, NECTIN4, GPR148, ENSG00000245059, WASL, AL683887.1, ENSG00000272269, ENSG00000229273, SDHAF3, NDUFAF2, FAM230C, GOLGA2, RPN2, TAB3, VEPH1, LINC01456, OAZ1, CATSPERG, PLCXD1, AC121761.2,
LOC105370645, MALT1, ENSG00000235420, GPR146, ATXN2, TSPYL5, TXNL4A, AL158152.2, ARHGAP12, ENSG00000259564, NCK1-DT, MEF2D, AC133644.2, ENSG00000272259, GEMIN7, ENSG00000254678, ENSG00000278102, ITGB3BP, IVNS1ABP, ENSG00000116957, BX927359.1, ANP32E, ENSG00000279322, SSR1P2, USP3-AS1,
PIAS1, LINC02982, PSMB8, RAB10, SAMD9, BEND5, ENSG00000259695, HIVEP2, MRFAP1L2, AC103591.3, ENSG00000241146, ENSG00000182257, SLC17A7, SLC2A12, ADNP2, AC093503.1, ALS2, KRT18, SGO2, ZNF878, FKBP9P1, SUDS3, DAAM2, WDCP, AL355001.2,
TADA3, TM2D3, ENSG00000279700, TRIM7, LNCPRESS1, ENSG00000176510, H3C10, ENSG00000236773, CCZ1P1, MAGI1, TAS2R30, IFT57, ENSG00000277967, AC019254.2, TRIM16, ENSG00000274269, FAAP100, ZNF226, CYP17A1-AS1, AP1AR, CYB5D1, AP001439.1, IQCE, LINC01132, OSBPL3,
TTC9B, FOXJ1, EXOG, AL136131.2, RAPGEF1, RNU6-1271P, DCAF17, RTN4RL2, IER2, ENSG00000226767, ATR, OLA1, LINC02552, DMXL2, CHRNB1, DMRTA1, LINC00863, GLB1L, LINC00229, PCMT1, YOD1, ENSG00000240477, PPM1H, CD37, NANOGP8,
BMP1, SNORD62B, SEC23A, SEC14L2, ENSG00000255919, SLC41A3, BRAP, FBXO15, TMA16, UBE2O, AL354919.1, JADE3, ZNF202, BRME1, AC011461.1, MORN2, LINC01204, FEV, ENSG00000278999, AC010205.1, ENSG00000261202, PHYH, SCAT2, CDK12, ENSG00000256356,
ARIH2OS, TWSG1, ASB15-AS1, CFAP300, RPL10, NDUFV2-AS1, NR0B1, PCDHB16, MRPL3, ENSG00000280302, ZBTB12, ANKRD16, SEZ6L2, ENSG00000243810, AL132857.1, RNU6-450P, CDC42EP3, MBLAC1, ZNF217, ATP5F1C, PRDM16-DT, PLEKHA8P1, ZC3H12C, TTYH3, ZDHHC13,
GNPTAB, LOC112268176, GLI4, GET1, AL022323.2, KCNK7, TRAM2, ENSG00000262304, BCL2L2-PABPN1, LY6G6D, ENSG00000250645, WDR35-DT, SRPX2, ENSG00000103472, ADGRG6, AC111198.1, YTHDC1, ENSG00000256591, ZNF630, ZNF227, ENSG00000254111, ADGRD2, MT-ND4, LNC-LBCS, NANOS1,
FOCAD-AS1, AC098828.2, LINC00184, HOMER3, NR2E1, JADE2, PRANCR, ARHGAP21, ENSG00000249996, CEP68, AL157904.1, MTRES1P1, LOC101926948, MECP2, INGX, PTPN23, MMP15, TOR2A, ENSG00000237864, ENSG00000260338, RRAGA, ZNF510, KMT2B, DAPK3, LINC02846,
ENSG00000229473, FAM87B, KCNIP2, AP001266.2, DBF4B, LOC124900471, NLGN4Y, AC105094.2, OSCP1, UBE2T, ZNF770, HHIP, CAPN13, ZNF155, ENSG00000275437, SERPINB7, ENSG00000278451, ENSG00000258665, ISL2, HOXA6, ENSG00000227118, AC022154.1, CHST14, ARMC7, SPOCK1,
ERICH6, AL392172.1, ENSG00000256164, SAMSN1-AS1, EMILIN1, MMP14, ENSG00000182621, ENSG00000251583, RPL7AP48, TRIM59, ENSG00000249898, SYT14, ST6GAL2, ELOVL7, TSNAX-DT, AL121890.5, SULT1B1, ENSG00000275827, LINC02823, AL596223.2, ENSG00000224311, ENSG00000233730, FBXL3, AD000671.3, ENSG00000213785,
AL049780.2, ZNF503-AS2, LRSAM1, BOK, SNORA80B, RPS15AP36, ARHGAP27P1-BPTFP1-KPNA2P3, ENSG00000263096, ENSG00000268173, AC008770.3, LINC02288, LINC01402, ENSG00000283265, BAX, TGFBR3L, ENSG00000280817, UNC79, ARHGEF26, MFAP4, MUC13, ENSG00000231304, ZNF335, HDHD5, TAOK2, ANKRD44-AS1,
RPL21P21, CNPY1, TICRR, DPEP2, IL10RB, CYB561, CCNY, MAPK1IP1L, ENSG00000249590, LINC01794, NDUFAF3, AC013731.1, FBXO27, FADD, ADAMTS6, DUSP28, ASTN2-AS1, ARHGAP45, C1orf141, CCL28, EHMT2, NWD1, MBD2, AC007952.6, ENSG00000251105,
GOLGA7, CCRL2, PLXNA2, RNA5SP413, ENSG00000260861, OCIAD1, TCF7L2, SNORA9, CCDC162P, ING3, MAGOH, SLC4A2, ZNF833P, ENSG00000229386, HAPSTR1, BOC, ARHGEF10L, STAB1, HOXC4, GMIP, ENSG00000234967, CRIP2, SBF2, AP006621.2, ENSG00000254692,
AC023509.3, SFN, ENSG00000225194, TENT5C, TYRO3, C12orf42, KPNA7, KCND1, ZNF383, CRYBB2P1, ENSG00000272381, DAP, ENSG00000280326, WDR70, CD58, LINC01770, MKI67, PCTP, RFXANK, ITIH4, ENSG00000269646, SNAI3-AS1, FKBP8, METTL21A, PCDHB14,
HEATR5B, MAST4, FAM227B, AC106791.2, FOLH1, MACIR, ARFGEF3, LOC105371240, UNKL-AS1, STAU1, GALK1, HOXC8, ENSG00000200084, GNS, GFAP, DNAJB4, PSMD10, FAM117A, SLC30A10, AC009511.2, ENSG00000254854, ABHD14A-ACY1, SELENOV, C18orf54, MRPL53,
ZNF20, SPINT1-AS1, DUSP11, AC068672.1, ZCCHC9, ENSG00000271361, LRP5L, ENSG00000283451, SEC11A, TRNP1, ENSG00000253512, UNC5B-AS1, CASP7, VDAC3, ATM, ADIPOR1, SPAG9, LOC124907878, CLEC9A, SP6, TNFRSF10C, CRB2, ABALON, ENSG00000233352, ITPRID2,
EXOC3L2, CDC14B, C10orf95-AS1, RFC4, DTNA-AS1, CTNNA2, TSNAX-DISC1, ENSG00000234832, CD69, GPSM2, PCDHGA1, AC026770.1, LCT, ADCY1, CEP135, AC023389.1, H2AC8, AC004233.2, GP1BB, ATP6V0E2-AS1, RPL24, COX5B, ZNF440, DDC, FAM3A,
LTC4S, SLC26A1, ENSG00000271784, ZFP82, MIR1289-1, TMEM106A, RN7SKP225, ENSG00000213450, CDK1, MIR6508, TMEM182, PITRM1, AC114956.1, HAUS1, SPCS3-AS1, EML6, ZNF133, PMF1, CRIPTO, ZNF565, UBALD2, BUB3, HOXD13, AL139099.1, MB,
RNU6-660P, ACIN1, ZP3P1, PPP2R1A, NDUFB1, HTRA2, ENSG00000277830, MT-TV, CRYGS, ENSG00000276100, SYF2, NMNAT2, CCN6, LOC100420647, ENSG00000225870, PRKAR1B, SLC26A8, NAA25, TMEM67, PCF11, ENSG00000254286, TUBB6, AC104506.1, SUGCT, HNRNPKP4,
CXCL1, ENSG00000225398, AC026202.2, AC107308.1, MMACHC, PLBD1-AS1, NEURL1-AS1, FBXO40, ENSG00000278400, CRISPLD2, TCTN1, MIR378A, KBTBD8, NLRX1, ENSG00000226301, TMEM51-AS1, PIK3C3, LAMTOR5, MBOAT2, SNRPD3, NOTCH2NLA, ENSG00000249116, UBAP2L, AC001226.1, MFAP5,
LRRC24, GPR173, LEKR1, GNAO1-DT, USP45, ENSG00000242814, ENSG00000215158, MIR4521, OTUD7A, NKX3-2, SLC25A51, CDKL1, CCNO-DT, ACP5, ENSG00000228839, ENSG00000259430, THTPA, ENSG00000268088, LINC01115, RCC1, TMEM44, PLAAT2, MIR4300HG, ZNF581, LRBA,
LINC01775, ENSG00000253133, LINC00960, FARSA, KCNS2, ARL6, CACUL1, ENSG00000260668, ZDHHC8BP, ZNF724, COPG2, AC124067.1, CEACAM20, SLC48A1, EXPH5, AASDH, ZNF823, CCDC136, AL590666.1, MAP3K2, ENSG00000267268, CYP4B1, SENP2, GAPVD1, FERMT1,
NCAPH2, HOXD1, C8orf76, PTPRF, ANKRD13B, UBL7-DT, VPS13B-DT, ENSG00000229559, ENSG00000235102, FGF21, TIMM8A, TMA7B, RTN4IP1, CIMIP2C, MIR3153, EPB41L1, KLHL7, PTPRH, TOMM22, ZNF524, AC092667.1, TMEM274P, FENDRR, AC093152.1, RNU6-7,
NAA15, RAB20, PTK2B, KRT18P3, ANKRD19P, SPIN4, ENSG00000256128, SRSF7, STYX, ZNF697, GSTM1, PELP1, CHD6, UNC5A, STAU2, LYPLA2, PATL1-DT, ENSG00000218180, RPS6KB1, ENSG00000267432, ENSG00000244541, C1GALT1C1L, ENSG00000196741, NMT2, ZNF668,
EIF1P5, PDLIM3, CA13, RPS3, MUC6, CTBP2, ENSG00000230185, AC138466.3, EGLN3, ASB6, PRICKLE2, GPC3, SCAND3, DYNC2I1, S100A5, ENSG00000271278, VAMP5, PLPP6, NICOL1, ZNF557, LPIN1, ENSG00000220347, GNLY, PWWP2B, WDR83,
ZNF532, RPSAP52, LARGE-AS1, TRIP4, AP5B1, ENSG00000254906, PATZ1, ENSG00000225806, TAX1BP1, ENSG00000231764, TRBV7-3, AC105206.1, EMP3, ENSG00000229927, CARMIL2, OR5M12P, MIR5699, WAPL-DT, LTO1, CA2, BCS1L, MYOZ3, TP73, ENSG00000260664, EGLN2,
SNORD72, AC021860.1, FGF18, AC115618.1, ENSG00000267360, URM1, AL033528.2, DEMA1, AC016877.3, CCDC47, TDRKH-AS1, GSS, GPR37, ZNF845, INPPL1, RAB9A, DUOX1, SRFBP1, MCM7, PYGB, ACAT2, AC011455.1, GAPDHP50, IPCEF1, ZNF71,
RPL38, PRKCZ, PHKG1P1, RNA5SP204, WNT5A-AS1, USP44, ENSG00000267418, ENSG00000253455, ENSG00000279029, WWC2-AS1, AL691459.1, STARD13, CCDC167, TRBJ2-1, ENSG00000280530, H2AC14, ATG10, CRIP1, SH3TC2-DT, AL392089.1, PICSAR, ZBTB21, ARHGAP25, AC092120.1, TAGAP-AS1,
POLR2M, DYRK3-AS1, BUB1B, ZMYND12, VRK1, SMARCA2, ENSG00000279419, ENSG00000272523, ST7L, ADAMTS19, ZNF653, LOC124900430, ENSG00000226133, AC234772.2, TUBD1, DRG2, GJA1, ZNF230, ARHGEF9, LINC02192, C10orf67-AS1, CPNE1, ENSG00000229365, ENSG00000269961, TMEM143,
FKTN-AS1, GRHL3, LSAMP-AS1, ACD, ENSG00000230618, PARN, KRIT1, NPR1, SEPTIN4-AS1, KAT2A, EPM2AIP1, RN7SL653P, IPO13, PKIA-AS1, TMEM151B, TRPC4AP, HIST2H2AA4, ZNF652, STK26, EEF1AKMT3, PRRC2B, TM9SF1, FLT1, ENSG00000254762, ENSG00000233098,
AC012150.1, LINC02908, ENSG00000250432, ZAP70, FFAR4, NFRKB, MBP, AC134772.1, PTDSS2, PRSS16, ENSG00000267477, MAT2A, LOC105371062, AC022182.1, PNPLA3, LTN1, NFATC4, GDF9, GID4, RN7SL3, RIDA, ATXN1L, WASL-DT, NDUFAF1, SPIN2B,
MTMR14, ENSG00000273331, EFNA4-EFNA3, CCDC177, SENP7, EIF4EBP1, PIWIL4-AS1, ENSG00000217801, SH3PXD2B, ABHD10, LINC03065, AC012409.4, RCC2-AS1, LINC02684, ANKRD34B, ZNF250, CD83, MIR6737, ZNF474-AS1, XPOTP1, ZNF236, FGFBP3, ENSG00000278860, TIAM1, ISG20,
ENSG00000245322, AC129915.3, STX18-AS1, LCA5L, GTPBP4, NHERF2, ENSG00000279164, SAMTOR, AC093424.1, LINC02610, SCRN2, ENSG00000216676, TRGV3, ANKRD55, FAM234B, TMEM198B, ENSG00000232518, STRN, NCBP2L, PTH2R, DNAJC8, ENSG00000228111, PERP, ENSG00000223546, SMPD4,
UBE2W, WASHC3, NTF3, CEP170B, GALM, TM9SF3, ENSG00000004866, PTER, MTAP, NPC1, DLX1, CDK5RAP1, ETF1, TSLIG3C, KCNQ2, AC018521.3, OGFR-AS1, LINC00968, WIPI2, FOXO1B, ENSG00000253172, STIP1, TCN2, ZNF706, MIR6726,
NUP62CL, XAGE2, MAGEH1, AC005759.1, INF2, SLIRP, NT5DC3, ELOVL2, FAM217A, VWA8-AS1, SH2D4A, LRRC75A, RPL15, AL157373.2, TPGS2, ACTBL2, COA3, DKK2-AS2, PABIR2, RPL31P58, CNKSR3, ZC3H13, H2AZ1, MAN2B1, LINC01117,
CEP152, BNC2-AS1, HECW1, PPP1R12A-AS1, CPT1A, GTF2I, STPG2, SAMD11, ENSG00000280212, SEPHS2, UNC13A, RN7SL317P, RPS14, ENSG00000279235, KDELR2, SLC35E1, MIR619, NSUN4, H1-10, AC095057.3, LRCH1, AL137779.1, FBXO7, MLECP1, KDF1,
AC118758.3, MIR4457, TEAD4, TRNAU1AP, AC017002.1, AC011500.3, ENSG00000257497, LOC730098, DRC7, HMGB2, ENSG00000188086, MIR4797, IGSF3, PIP5K1A, LINC02984, ENSG00000267063, LAMB4, LHFPL3, C12orf56, IL17RA, ESCO1, GRIA2, MRPS34, VAV3-AS1, PPP2R2B,
TTL, NSUN5P1, GLRX2, MIR377, ENSG00000249333, MSH3, RNF13, AP001458.1, LINC02674, ENSG00000253535, XTBD1, DDX59, B3GALT5-AS1, ENSG00000269145, MIR4289, AC244517.9, ENSG00000236527, SMAP1, PABIR3, GREM1-AS1, STX16-NPEPL1, ACTR10, PCP4L1, HABP4, RNF103-CHMP3,
ENSG00000280309, LOC105369908, AC009271.1, ENSG00000227799, LOC100419318, INTS6, ENSG00000278948, ECPAS, CMTM4, CENPS-CORT, CENPS, PITX3, ANKRD44, LINC01298, TMEM79, ENSG00000253552, SRRD, FXYD7, AC005089.1, HSPD1, MATR3, SOX6, NAT10, ITGAM, HOXC11,
TXLNA, ENSG00000266155, LOC105376713, KCNJ11, AC003982.1, MON2, CEMIP2, NAV3, SLC30A7, RNF224, EPHX2, DKK3, HMBOX1, ZNF818P, AC092119.3, INPP5B, GRAMD2B, MSH5, SCARF1, ENSG00000227671, THSD1, NTRK3, ZNF747-DT, ENSG00000277288, ENSG00000256100,
GPR137, AL360181.4, CHD8, PAK3, LAMP5-AS1, TSHZ2, ABCC10, MIR4801, MARK3, CLHC1, LINC01322, AP005901.2, IRAK3, DLG1, CAVIN3, KCTD2, MIR449C, ENSG00000249069, RPAP1, ABCA10, FANCA, WDPCP, GRPEL2, TTPAL, AC011474.3,
COL25A1-DT, ENSG00000272679, WDR86-AS1, ENSG00000245552, AC015818.2, PLXDC2, TMEM14B-DT, ENSG00000231471, RNVU1-14, AC010729.2, ENSG00000271707, TSGA10, NUMBL, IDH2, LINC00885, EIF2D, ENSG00000255339, TRBV9, GCAT, ZFP62, ENSG00000256007, KDSR, AC015967.1, CDC37L1-DT, AC068580.1,
LRRC7, AP005131.2, FEM1C, AC006504.7, IGDCC3, ENSG00000263293, PDE11A, TLX1NB, KIF2C, ANP32B, RNU2-2, EHHADH, RSPRY1, LINC01450, ACSL6, JMJD4, ELP4, NAMPTP3, POSTN, ENSG00000224897, ENSG00000227857, AC117394.2, ZNF665, ZNF644, AC009487.3,
SMIM1, HERPUD2-AS1, ENSG00000282381, DIPK1C, FCRL3-AS1, ENSG00000239899, PXDN, ZG16B, M1AP, ENSG00000273654, CPPED1, GPS2P2, ENSG00000264920, MED24, TPI1, ENSG00000267228, RIC3-DT, ENSG00000270927, RNY1, AC010997.3, IPO11, GFOD2, HAGLR, ANKRD30A, AC023794.6,
MON1B, ATF7-NPFF, UPK3B, SPPL2B, AF233439.2, UAP1L1, EIF4G3, DNMT1, CREB1, RPL23AP21, ENSG00000271853, ACKR2, LOC124904882, SEMA4G, ALKBH3, CCSER2, ENSG00000254699, TRAV2, DOCK6, AC024909.1, HS3ST1, TACC2, ENSG00000237922, SLC29A2, HOXB2,
AC010223.1, ENSG00000232046, TEX38, NICN1, CCDC9B, DNAJC27-AS1, HMGA2, TTC38, RTP4, RNU6-1010P, AC013553.4, APP-DT, CCN3, SERPINB8, FSTL3, POLR1F, CCNG1, SPRTN, ZNF865, IFT74-AS1, KRABD2, SUCLG2-DT, ENSG00000231976, TASOR2, RPL21P26,
GGA1, ZNF25-DT, ZBTB42, H2BC8, ENSG00000266907, ENSG00000232352, CDC7, GCSHP2, AC074099.1, ZDHHC5, ENSG00000237978, MYCNUT, RUNX2, FKRP, ENSG00000246100, COL4A6, PGBD1, RABAC1, HMGXB4, WDR43, ENSG00000231294, CLGN, LOC124900291, IL3RA, APOBEC3F,
POLR2I, ENSG00000248050, BMP8B, DDX56, DTL, DLG3, LIN54, EDC4, SNRPE, TLX1, GFI1, MAP3K7, HMGN5, GH2, ITGB1, OTX1, ENSG00000255552, LINC02028, LINC01826, CRCP, IRS1, IL31RA, SH2D4B, CAP1P2, UGDH-AS1,
SLX4IP, LINC01890, RCAN1, MINPP1, TNIP2, ECH1, IQUB, ENSG00000259356, SNAI1, RPS19BP1, ENSG00000273596, TNS4, MUC12, RGS14, ENSG00000226212, MINDY2-DT, ENSG00000258285, MRPS33, TTC23L, KCTD16, C16orf54, ENSG00000227685, PADI1, LOC100507384, SRRM1,
PKN2, CFAP91, AC002511.1, KLK4, FO680682.1, MPV17, MSI2, MEGF8, MIR6792, SMPD4BP, HSPB2-C11orf52, U2SURP-AS1, FOXN2, HYDIN, RASA1, RPL23A, AP006565.1, MIR3151, TAMM41, ZNF773, ENSG00000257114, HAUS8, TBCK, LRG1, COL6A4P1,
ENSG00000229585, HMGN3-AS1, KCNC1, PFKFB3-AS1, LINC02872, DOK7, CASTOR3P, NPY1R, ENSG00000282527, YIF1A, TPR, FAF2, MESP1, FBXO45, ERMAP, IMPDH1, ENSG00000253234, MIF, XKR4-AS1, TRADD, ENSG00000227938, NDUFS8, EEF2KMT, FIS1, CD74,
HSPA9, BAIAP2, ENSG00000237753, RHBDD3, AL110292.1, STAT4, PRKCQ-AS1, UEVLD, FAP, RNU7-194P, LINC02018, TADA2A, ENSG00000173366, RHOBTB2-AS1, RNU1-7P, LOC105379342, RPS17, SHTN1, MTUS2, AC123786.1, SEPTIN7P2, ENSG00000227262, AC073133.2, USP53, PI4KB,
AC108752.1, CD27, HPDL, BOLA1, MSH4, DSP, AC003101.2, MIR519B, IGBP1, TAF1A-AS1, GEMIN2, CKAP4, ZNF484, SH3RF1, TUBB, ENSG00000258503, H3C7, FAM43B, AL161431.1, PCGF5, ZNF460, RPL21P122, AC004870.2, CHMP7, ENSG00000227028,
AC119396.1, BARHL1, ENSG00000250770, ZNF574, WWC3, CIBAR1, KCNIP4, WDFY3, ENSG00000267348, PPP1R42, EFCAB10, ENSG00000226067, RRM2, CDH15, CCDC146, TMED9, ZNF257, ARFGAP2, PXT1, WDSUB1, STRIP1, AC008622.2, ATP2A3, AC012456.2, ENSG00000245910,
ENPP5, DIDO1, AL445248.1, KREMEN2, ENSG00000253720, AP001626.1, MIR4425, ENSG00000273291, AC122138.1, ENSG00000237417, PLEKHH3, ZNF600, AC011899.3, LINC01169, MDGA2, PYCR3, BRCA1, SRSF1, EPN2, AL359258.2, ZNRF2, IFI30, TMEM240, ENSG00000262539, SNHG21,
SPARC, SPATA7, ENSG00000239445, MIR548AQ, ENSG00000232725, NELFCD, ADIPOR2, CPSF4L, AC010319.5, ASIC3, ENSG00000224321, DENND10, VEGFC, ADAMTS15, AC009120.5, PRKRIP1, TGFBRAP1, ENSG00000249572, AC026471.4, ENSG00000233255, JMJD1C, RNU6-409P, SCRT1, DUSP18, SLC25A16,
ENSG00000228108, KCNJ5-AS1, LIG3, WNT1, PFKFB3, LOC124903255, SBK1, UGGT2, TRIM9, ENSG00000259060, ENSG00000251396, ENSG00000277563, AC015849.2, ENSG00000257604, ADORA2A, SCARNA13, ZNF280A, AL139142.1, AC005304.3, PHLPP1, LOC101929698, ENSG00000260650, OGDH, AC079790.1, FOXP4-AS1,
ENSG00000279908, ENSG00000215838, LINC01607, IKBKB-DT, LRRK2, ENSG00000280778, DSTN, NAP1L1, ADGRF1, ENSG00000151327, PLSCR3, HOXD12, AC025165.5, VAV3, ENSG00000278708, SMNDC1, AC008060.2, LRCH4, WASH3P, RRP9, MTARC1, SPATS2L, ERCC8, KIRREL2, HOMER1,
LAMA2, KPNA3, AADACP1, ZC3HAV1L, AC006116.9, AC092802.3, TKFC, ACTR6, AL592166.1, OCA2, GAD2, BROX, TMX1, PCNX3, LEFTY1, SLC14A1, AL034428.1, ENSG00000255136, ENSG00000279971, LOC105377198, HBP1, MTCL3, ENSG00000239552, CAMLG, ENSG00000235408,
RABEP1, MIR5700, DKKL1, IL3, PGK1P2, PHF14, COX17, ENSG00000247699, MIR153-1, SYT7, TNFRSF13B, RRAGC, ENSG00000225446, PGM3, SP8, ARMCX4, ORC2, C1GALT1P3, SLC11A1, SSPOP, RGS6, GPATCH8, ATP6V0D1, CADPS2, ENSG00000257129,
RNF4, THBS3-AS1, KCNJ15, NPEPPSP1, RHOT1, COP1, AC006299.1, FAM50B, PHF13, PANK2, NBPF3, RGS20, ENSG00000273512, ENSG00000280050, PRSS48, STX12, CDC14A, PDXP-DT, STEAP2, UBAP1, AC025259.1, ENSG00000224078, SLC27A4, KCNA1, FAUP4,
EIF1B, ZNF18, UGGT1, TIMM23, ENSG00000234489, PHF24, TCEAL8, SERINC4, SLC38A2-AS1, SNTG1, AC100832.2, GNB4, EIF2AK3-DT, SLC20A1, EOLA2-DT, ZNF418, FBXO17, RRP15, ACVR1B, TINF2, ENSG00000258674, PTP4A1, PHGDH, PRECSIT, RNU7-156P,
MIR152, NAT1, MIR3197, PRELID1, CELA3B, ENSG00000229947, SNORD16, ENSG00000283549, ATP6V1E2, RPL13AP27, RNASEH1, H1-9P, PKN3, ENSG00000244167, ENSG00000230091, SP9, ARHGEF3, ENSG00000279621, EBLN3P, HDAC8, CXCL8, ADPRH, COQ7-DT, VPREB1, ENSG00000278643,
SNCG, CDYL, DTD1, ENSG00000220734, ENSG00000265342, C2-AS1, ENSG00000260285, SIX4, ENSG00000279396, HSD11B1-AS1, HEXIM1, MSRA, CYP2S1, RPF2, IDH3A, ACY1, DBIL5P, AFDN, LINC02742, ZNF213-AS1, MYL12B, DUSP4, ENSG00000269667, ZBTB8B, ZNF483,
AKAP9, TJP2, C11orf98, ARID3B, AC004908.2, KLHDC4, ENSG00000230104, PLEKHA8, MCF2L, PRCC, DDX39A, UGCG, TIMM29, ENSG00000267895, JAG2, CASZ1, GNB1L, ENSG00000267383, PCID2, RNA5SP51, NOXO1, CTNND2, ZNF552, LHFPL2, ZNF112,
ENSG00000257896, CTPS2, ENSG00000254363, DUSP3, ENSG00000204422, ENSG00000269026, RNU2-17P, LOC105371789, MAPDA, FRMD5, LAMC3, SAMD3, AARD, AL589642.2, ENSG00000255239, CTSS, ACOT1, MIF4GD, ENSG00000233858, MAP3K2-DT, HDAC5, GPR155, NR2F1, ENSG00000283000, GARRE1,
RBL2, MLH3, VAT1L, PDGFRA, DAPP1, LTBP4, PLEKHH2, ADGRG1, P3H3, ENSG00000253242, FANCD2, FADS1, SAMD15, ABCB6, MIR583HG, SEC62, TRIM55, VSTM4, THAP7-AS1, MIR31HG, BRD10, LMTK2, CFTR, LOC124906892, KIF17,
ABR, ENSG00000259363, CPZ, EVL, MRPL39, LOC101929536, AC104695.4, FUOM, ENSG00000266364, LINC01925, AC074286.1, HAL, XRCC6, NTHL1, MIDN, AP006287.2, MZF1, SGF29, RNU1-38P, RNU6-1236P, SOX15, METAP1, ADAM22, LINC02671, ENSG00000266181,
UBE2S, LINC02420, DDIT4, DCAF16, CIRBP-AS1, ELP5, LINC02381, SET, ENSG00000236751, AL049597.2, GTSF1L, RBAK, MIR5586, CASP10, RNU6-842P, PPIEL, IFITM9P, AMZ2P1, AC010336.2, AC018695.6, SOX9, SLC52A3, ENSG00000259867, CBFA2T2, ERCC6,
MAP2K2, SLC71A2, SIDT2, TMEM37, DDX55, SOX21, CR786580.1, GPD1L, AL135960.1, YIPF6, NAXD, AC104984.2, ITGB4, PNMA8C, ID2-AS1, AL355297.3, SREBF2, KCNAB2, ZNF445, THAP7, LINC01168, FAN1, PTGFRN, PCSK4, PLXNB1,
FAM90A10P, AC073626.1, ERGIC2, OLFML2A, VTN, BORCS8, MRPL47, ZNF658, CHD1L, ENSG00000259441, PRRT3, AC023300.1, CFAP92, ENSG00000261575, INO80B-WBP1, AL355076.2, AL162741.1, GDI2, GRM6, SNAPC5, CSF3R, RNU6-653P, ADAMTS18, MIR4470, PELI2,
UBXN7-AS1, MRPL58, AC010327.5, MIR210HG, AL451085.1, AK9, ENSG00000252284, LINC02410, RNVU1-22, BLTP3A, ENSG00000258728, XIAPP3, KHSRP, FBXO48, NIPAL2, UNC93B6, AC020910.5, IRF4, AL133396.2, MAP3K4-AS1, POC5, NXPH2, POLR3E, UBXN7, NMD3,
PALM2AKAP2-AS1, CLEC2D, MNMIP1, ENSG00000258989, AC093821.1, FBL, AC010595.1, MKLN1, ENSG00000262962, LINC01873, AC011466.3, PSMF1, IFI44, ERCC4, RPS2P33, MPP1, UROC1, CREBBP, TECPR2, SLC36A4, HPS6, TMPO, HLA-F, AL031432.3, THUMPD1,
AC027796.5, STK24, AC113398.2, LMO1, FAM43A, ENSG00000276758, AP003550.1, RFTN1, ENSG00000248528, PRPF39, RHPN2, ENSG00000269516, ZNF410, DCAF1, NYAP1, RASSF7, AL139099.4, IGHV3-19, IPPK, MT1A, OTUD7B, CABLES1, LINC02506, PITX1-AS1, ENSG00000261235,
AC006483.2, TRAPPC1, SNX30, PIWIL4, SRXN1, DENND1B, CCN1, ALS2CL, RHOU, CHI3L2, ENSG00000255838, ENSG00000258215, ENSG00000230097, ELAPOR2, ENSG00000233766, LOC124904795, RYR3, CALD1, EPHA5, FUT6, SLC25A36, UQCRQ, MXD3, NDUFC2, KIF14,
RAET1G, PLPP5, PCBP1-AS1, TTPA, SYNPO2L, AC011773.1, RAP1GAP2, LINC01013, CRYAB, ENSG00000278862, ENSG00000234159, SCAF1, HDLBP, EIF3E, TTC8, CDON, TIMP3, CATIP, SAMD8, ZNF726, FRMD3, TSR2, GNPDA1, KATNA1, GIPC3,
CLDN23, ANKAR, ENSG00000250835, PWWP3B, ENSG00000225039, MPDU1, CUL7, HARS2, TMED10, MZT2A, ENSG00000272693, SGCE, NGDN, SFT2D1, SURF6, SHLD3, SNORD61, EAPP, ANGPTL6, ENSG00000230710, BRAF, NOB1, TMEM183A, AL078587.1, CCDC92B,
LOC127814295, WDR53, UCK2, ENSG00000203761, RPRML, USP42, COQ2, C1orf226, ABCA11P, ENSG00000261227, CAPG, LRFN5, MYCBPAP, GAPDH, CDH23, ENSG00000259532, CNPY2, ASB8, PRDM15, SYNGR4, TSC22D4, DHRS3, LINC02724, RFX2, RNF122,
AIG1, ENSG00000277653, WDR12, MIS18BP1, IQGAP3, TRIT1, ULBP3, DMAC2, BLCAP, LINC02380, ZNF343, ENSG00000231160, GCC1, NXNL2, TSPYL2, RNF216P1, MIR1471, RORB, AC005540.1, NME5, GFPT2, DCLRE1C, ARID4B, DUX4L33, ITGB8-AS1,
SIGIRR, BRMS1, ENSG00000280053, POPDC1, SMDT1, ENSG00000267986, XIRP2, FOXO4, LOC107985792, SGCZ, ENSG00000255864, ARRDC2, ZNF223, APC2, MPLKIP, AC093916.1, TSEN15, FRMPD1, LINC03146, MEMO1P4, GNRHR2, FKBP9, SYNPR, ZNF529, FJX1,
OVOL2, LAMA3, ZNF816-ZNF321P, SLC25A19, ATP6V1D, SFTPD, IRX4-DT, UBAC2, COPS2, MIR6719, CASC9, OR7A10, MYCL, TRGV1, ENSG00000258300, KLF10, UNC50, RBMX, CCNYL6, NCS1, ENSG00000268107, AOX1, FASTKD1, TMTC2, DEPDC4,
MIR548H2, DPF3, HDHD5-AS1, CLINT1, FBXL5, NECTIN3, DEK, RPL21P18, NELFE, FNIP1, ARMCX2, UTP18, VIRMA-DT, ENSG00000233483, RESF1, SPEF1, DPYSL5, TMEM275, LINC01231, MIR199A2, ENSG00000251535, MIR4510, ENSG00000230165, RNF19B, STK25,
MAFK, UBA5, LINC02880, ENSG00000279781, RELA, AC078852.2, MBNL2, FURIN, ECHDC2, WTAP, ENSG00000259630, LRRC2, MCTS1, TGFBR3, TRBV20-1, STK39, TLE2, SAMD5, FOSB, ZNF790-AS1, PKP1, ACTA2, KANTR, OSBPL1A, RAD50,
LOC105372066, TIGD1, DACT2, AC118755.2, FAM234A, FGF1, CFL1P1, ENSG00000275348, TFE3, ENSG00000251204, AC128709.1, ARFIP2, COMMD6, SZT2, RHOBTB1, PDZPH1P, AC104564.3, ESAM, NSUN2, NQO2-AS1, PTP4A3, RPL26, SAXO6, LOC101928053, F3,
NUBP1, C5orf47, AC109462.2, TUBAP10, SMG1P3, ULBP1, LINC03018, IL17RD, COG2, TLCD3B, AC006960.3, LINC02739, SOX2-OT, ENSG00000268849, ZC3HAV1, POLG-DT, ENSG00000229107, MTND4P12, AC023824.1, ZBED4, UBQLN2, ENSG00000250519, RNVU1-27, ANKRD7, ENSG00000280277,
ENSG00000229212, ENSG00000279120, SUPT5H, TRIB3, RACK1, AL163953.1, ENSG00000231188, CNNM1, TLCD4, ROCK2, MRPS25, SCARNA2, ACADSB, PROS1, TIGD5, AL160291.1, RRN3, POLE4, METTL26, AL121672.3, TYK2, SESN2, ANGEL1, C3, ENSG00000220884,
COLEC12, ANKRD26, ENSG00000258924, ZC3H4, FAM3D, SLC7A5, GRIN2A, AC006947.1, AJ003147.2, C2orf69, NUDT13, PLXNA4, FNBP1L, MRPL21, SNRK, MRPL48, ENSG00000235501, SDCCAG8, SYTL2, ENSG00000259347, LINC00654, MRPL32, ITGA6, ENSG00000268133, OPA3,
LINC00592, BX005266.1, ENSG00000260608, ENSG00000261348, ENSG00000237301, LINC00853, RDH5, EHD4, KCTD9, CPB1, MESP2, EML3, USP1, FXYD3, SPECC1P2, PRMT6, GCATP1, PLRG1, STYK1, RAB39A, IP6K1, AC078828.1, KRI1, HCN4, AC068675.1,
TMEM170B, TNNC1, AC013472.2, COX7A1, XXYLT1, BTF3L4, CLBA1, GPT, TMEM87B, SLC35E2B, TGM2, SNX3, ENSG00000204121, INSR, ENSG00000249943, ENSG00000267299, PGAM5, MED14, SFRP1, ENSG00000235988, PPP4R4, HTR3E, YY1AP1, TMEM163, TAF4,
SEC31B, MACROD2, GTF2F1, ENSG00000272502, SNAP91, ZNF681, MIR9-1, TFAP2E-AS1, MIR4498, ENSG00000224043, SLC5A4-AS1, RETREG3, ZNF321P, ENSG00000253907, TMEM232, ENSG00000258128, FEN1, CD2BP2, NOL11, STARD3NL, ENSG00000227491, ADHFE1, OXNAD1, ENSG00000272916, DUSP14,
ZNF536, LINC01270, MBNL1-AS1, MAPKBP1, XPO4, CITED1, METTL24, ITGBL1, PSME2P3, MIR518A2, TM4SF19, ZFYVE27, ENSG00000282718, UBE2Q2P13, MIR7977, MANEA, LINC01819, ENSG00000223473, HTR3A, ZBTB8A, RPL31P63, C1orf210, DLD, ENSG00000225947, TUBB2A
